Organism: Rattus norvegicus
Source: Rat Genome Database disease ontology annotations
Evidence codes: ISO sequence orthology

Genes annotated directly (1):
- Myo5b (myosin Vb): ISO from OMIM; ISO from ClinVar PMID:18724368

Disease: Progressive Familial Intrahepatic Cholestasis 10
An autosomal recessive liver disorder characterized by the onset of symptoms in the first months or years of life. Caused by homozygous or compound heterozygous mutation in the MYO5B gene on chromosome 18q21.
Identifier: DOID:9003622
Synonyms: PFIC10
Parent terms: is a progressive familial intrahepatic cholestasis
